# Floating-Harbor syndrome

Organism: Homo sapiens
Source: DISEASES (Jensen lab), knowledge channel; confidence from 1 to 5

A syndrome characterized by growth retardation, proportionate short stature, delayed bone age, delayed speech development and facial features including triangular shape, deep-set eyes, long eyelashes, bulbous nose, wide columella, short philtrum, and thin lips that has material basis in heterozygous mutation in the SRCAP gene on chromosome 16p11.2.

Genes annotated directly (1):
- SRCAP (Snf2 related CREBBP activator protein): confidence 5, MedlinePlus

Identifier: DOID:0111358
Synonyms: FLHS; Leisti-Hollander-Rimoin syndrome; Pelletier-Leisti syndrome
Parent terms: is a autosomal dominant disease; is a ventricular septal defect; is a syndrome; is a Growth Disorders; is a Multiple Abnormalities; is a Craniofacial Abnormalities
